Organism: Caenorhabditis elegans
Source: WormCat

Genes (4):
C39B5.5, cpi-1, cpi-2, K08B4.7

Category: Proteolysis general: inhibitor: cysteine
